angiotensin (1-7) signaling pathway
Mus musculus, Rat Genome Database Pathway Ontology annotations

Angiotensin (1-7) is derived from angiotensin II through the action of angiotensin converting enzyme 2 (ACE2) or from angiotensin I through the action of neutral endopeptidase (NEP). Angiotensin (1-7) signaling appears to have a vasodilatory effect but the exact action of this peptide in humans remains to be established.

Identifier: PW:0000529
Parent terms: is a angiotensin signaling pathway
Evidence codes: ISO sequence orthology; TAS traceable author statement

Genes annotated directly (5):
- Ace (angiotensin I converting enzyme): ISO PMID:15283675
- Ace2 (angiotensin converting enzyme 2): ISO PMID:15638741
- Agt (angiotensinogen): ISO PMID:15951342
- Mas1 (MAS1 proto-oncogene, G protein-coupled receptor): TAS PMID:16520407
- Mme (membrane metallo endopeptidase): ISO PMID:15638741; ISO PMID:16520407
